# ZNF563 human tf ARCHS4 coexpression

Organism: Homo sapiens
Source: Enrichr library ARCHS4 TFs Coexp
Set type: genes whose expression correlates most with the named gene across public RNA-seq samples
Resource: http://amp.pharm.mssm.edu/archs4

Genes (299):
SPCS2, EFCAB3, CFAP68, AC245100.1, YWHAQP5, IAH1, TVP23B, ENOSF1, PIGB, WDR93, PXMP4, RP5-1000K24.2, AC005086.2, ZFP57, CNR2, PTCD1, HIVEP3, ARSG, VENTX, HMGN2P46, MAP3K5, ITGA2B, LRRIQ3, LKAAEAR1, MROH8,
ZNF568, MDS2, SMIM8, TYW1, COQ8B, ST3GAL6, CTB-134H23.3, SLX4, POGLUT1, LYRM4, RP11-515E23.1, C2orf92, MBOAT2, ZSCAN12P1, CTD-2207O23.10, ABHD1, ZNF665, BTF3P12, PTPN2, TXNL1, NPFFR1, HERC2P3, AGAP6, GMPPB, POLN,
SLC25A21, AFMID, NPAP1, N4BP2L1, ZNF583, TMEM230, SLC25A45, HTRA4, PSMD10P2, PAQR7, BCKDK, INS, ENPP6, TYW5, RP11-798K23.5, ERCC4, GP6, THOC7, CENPK, ZNF284, AMT, ERLEC1, ZNF714, ZC3H6, AC093616.4,
P4HTM, AC110926.4, TOGARAM2, ANKRD10, SPCS2P4, KIF6, LBX2, DPY19L2, EAPP, ARFGAP3, CYP4V2, ENPP7P4, STPG1, KIF9, EIF1AD, C16orf54, UTP23, DNAJC27, SLC60A2, NCOR1, INPP5B, ZNF280B, GTF2IP7, SCAI, ATP5PF,
AKR1B15, ZNF350, UBE2D4, MAGIX, C12orf43, TMEM116, SLC48A1, PTRH1, HCAR1, HSCB, ZBTB8B, CARS2, SPATA17, IFT38, THAP5, TDRD5, SAXO5, RPL21, SERTAD3, METTL5, MTND1P8, NOS1, AC009977.1, WDR37, CIROZ,
ZBTB25, GEMIN6, SLC37A1, WDR54, TMEM14A, DAXX, SLC68A1, SNTG2, TSPAN10, SIGLEC11, AC025335.1, CABP4, ILK, SLC35G2, UBOX5, VPS16, C3orf18, ZNF492, RP11-599B13.6, FTH1P16, IZUMO1, U2AF1L4, RP1-130L23.1, MTFMT, MARVELD2,
ZDHHC15, TMEM183A, UBE2F, LSM1, AP006285.2, PRPSAP1, HDAC10, TIMM23B, RTN3P1, ZNF785, ELOCP33, PIGP, TRPC6, BNIP3P24, RPL7P23, CAPN11, LRTM1, C2orf81, RP11-307A17.2, SFT2D3, BECN1, PARL, KCNV1, RP11-632K20.2, TSPAN32,
MTO1, FAM204A, ADCYAP1, ETFA, RP11-61L23.2, CERS5, ZNF442, FUT8, RRN3P1, TMEM120B, AC024592.12, STMND1, GUSB, CA5A, COMTD1, TMEM192, RP11-369K16.1, C2orf68, GFOD1, CTD-2521M24.4, INS-IGF2, PAAF1, PLGLB2, MED12L, ZNF716,
GAB3, PHKA2, ULK3, SLC47A2, SPIRE2, MCTS1, PIP4K2A, MPP4, BPHL, ZNF7, CNKSR3, TSPYL5, MED31, RP3-449O17.1, ZNF329, COG6, LEAP2, ZC3H8, FAM76A, RP11-460G11.2, APOOL, FUT1, NUGGC, TMEM209, IZUMO2,
PFKFB2, CTTN, TVP23C, CTD-3092A11.1, GOLGB1, USP21, ZDHHC2, RMND5A, AP006285.1, SMIM5, RHBG, ENDOV, BBIP1, CHP1, LIMS3, ZNF397, DZANK1, SUZ12P1, NUDT19, ANKRD54, KPNA3, GP9, TMSB15B, INSR, TPST2,
NDC1, PRXL2C, MAP3K13, KLHDC2, SLC44A1, PDCD6IPP2, CNGB1, AC009963.3, CDKAL1, C1orf167, GTF2IRD2, UPRT, HEATR4, NCAPH2, HAUS8, ZNF577, ZC3HAV1, DAD1, MCOLN3, GSTO2, TMED4, LNPK, PPOX, SSX2IP, SIRT5,
DAAM1, SCCPDH, CYB5R5, DPF2, RP11-617J18.1, EXOC3L2, CTC-281F24.3, SHISAL2B, KCTD19, HDDC3, GEMIN7, FRRS1, SLC4A8, KRT18P41, PIWIL1, TSPYL1, EXPH5, KIR3DX1, RP11-44D5.1, RP11-229P13.2, TMEM179B, SNX15, XRRA1, MOGAT3
